Organism: Homo sapiens
Source: Enrichr library Rummagene transcription factors
Set type: gene sets mined from supplementary tables of open-access papers
Resource: https://rummagene.com/

Genes (197):
KLF9, EPHB2, LHX9, SMAD5, DENND2B, STX16, PCDH18, PITPNC1, PTS, PTCH1, PURA, PSEN1, MITF, WNT2B, PTGR3, BMP2, RSF1, PAK1, TBC1D17, TSC22D3, STOML3, ASTN1, TRERF1, GRB7, SELENOP,
MAFF, OTUD7B, ETV1, IKZF4, TCF7, NTN1, PDGFA, MAP4K5, TMEM71, KIF20A, HEBP2, ROR1, SLC25A39, PRDM1, SQSTM1, ART3, NKX2-2, HBP1, SLU7, MOBP, GCNT2, PHF21A, CLPX, ROGDI, CACNA2D1,
CREBL2, MTX1, MLLT6, OSBPL5, LIX1L, LIMK2, EML1, PNPLA2, NR1D1, TBX4, POU2F1, TBL1X, TNRC6A, IL6ST, H3-5, SCRN3, MEIS2, BRD8, HOXB8, KRT85, TEK, CHCHD7, STX6, VSIG2, INSIG1,
THRA, RASD2, HOXA10, CD109, WBP2NL, PELI2, DNAJB12, TRIM63, ARID4A, HOXA1, JPH3, SH2D4A, CCDC89, NDUFA5, LEMD1, H3-3A, RASD1, DBNDD2, TCF15, EIF4EBP2, MBTPS1, ID2, EZH1, SH3RF1, PLAG1,
PHOX2B, KLF12, DDX5, CDKN1C, FSTL1, NR2F1, FOXP2, THBS3, HOXA2, PITX2, SERTAD4, NFIX, IRX4, CNNM3, CDKN1A, PPM1B, ASXL1, TBL1Y, XPO7, TBCC, SLC38A3, RAD21, CHD2, TSPAN13, DDIT4,
PTMS, YTHDC1, PROX1, FGF9, DHRS3, ETV5, DLL1, TFAP4, DDX46, RBM39, EHD1, MDK, GNAS, DIXDC1, ZMAT4, DTNA, ITGB8, NUB1, RORA, GRAP2, MRGPRF, ZNF711, KCNJ16, TRIM8, UTY,
AKT2, CFL2, CLSTN1, NEDD4, C1QTNF3, SNCAIP, MAPK10, NRG1, EN2, ABCA6, LMO4, LIFR, SATB2, FRY, NFIB, SALL3, CAMK2G, NDRG1, KCNA1, ULK1, IL1RAPL1, ERG, SH3GL3, AKT1S1, GNAO1,
TGFB3, LAMC2, SEMA6D, JAG1, TXNDC12, PIK3C2A, HSH2D, SIN3A, FOSL2, GFI1B, ANKRD28, EIF4G1, HR, TSHZ3, CSNK1G3, HOXA11, MMP13, MDGA1, FGF10, STK35, SERINC3, TSSK2

Set: PMC5787244-13229 2018 191 MOESM1 ESM.xlsx-FOXO1 GSEA txt-GENE SYMBOL FOXO1
Study: PMC5787244
